Set: MP_CEREBRAL_AQUEDUCTAL_STENOSIS
Species: Mus musculus
Database: MSigDB 2026.2.Mm, Mammalian Phenotype Ontology
Description: abnormal narrowing or constriction of the cerebral aqueduct that blocks the flow of cerebrospinal fluid (CSF) in the ventricular system
Exact source: MP:0002958

Members (10):
Bicd2, Ccdc85c, Cfap206, Katnip, Rfx4, Rnd3, Smarcb1, Sptan1, Trim71, Ulk4
